Organism: Caenorhabditis elegans
Source: Gene Ontology annotations
Aspect: biological process
Evidence codes: IBA biological aspect of ancestor; IDA direct assay; IEA electronic annotation; IEP expression pattern; IGI genetic interaction; IMP mutant phenotype

Genes annotated directly (233):
- aak-2: involved in, IMP PMID:15574588
- aap-1: involved in, IMP PMID:12393910
- acbp-1 (Acyl-CoA-binding protein homolog 1): involved in, IMP PMID:21539519
- adr-1: involved in, IMP PMID:20011587
- adr-2: involved in, IMP PMID:20011587
- adt-2: involved in, IMP PMID:21256840
- age-1: involved in, IGI with ife-2 PMID:17277769; IMP PMID:17277769; IGI with cup-4, skn-1, nlp-7 PMID:19783783; IMP PMID:19783783; 2 more
- aha-1: involved in, IGI with isp-1 PMID:24107417
- akt-1 (Serine/threonine-protein kinase akt-1): involved in, IMP PMID:10638522; IEA
- akt-2: involved in, IMP PMID:10638522; IEA
- alp-1: involved in, IMP PMID:9789046
- ant-1.1: involved in, IMP PMID:18498090
- apy-1: involved in, IGI with daf-2 PMID:18216284; IMP PMID:18216284
- ash-2: involved in, IMP PMID:20555324
- atg-18: involved in, IGI with glp-1 PMID:21906946
- atg-7: involved in, IGI with eat-2 PMID:17912023
- atp-2: involved in, IMP PMID:11410594
- atp-3: involved in, IMP PMID:12471266
- bar-1: involved in, IMP PMID:15905404
- bcat-1: acts upstream of or within, IMP PMID:26620638
- bec-1: involved in, IGI with daf-2 PMID:12958363; IGI with eat-2 PMID:17912023; IGI with glp-1 PMID:21906946; IGI with lipl-4 PMID:21906946
- bra-1: involved in, IMP PMID:17900898
- ceh-18: involved in, IGI with isp-1 PMID:24107417
- ceh-23: involved in, IGI with CYTB, isp-1 PMID:21713031
- cep-1: involved in, IMP PMID:11557844; IMP PMID:17895432; IMP PMID:18836529
- cgh-1: involved in, IMP PMID:25061667
- chc-1: involved in, IGI with eat-2 PMID:19783783
- che-11: involved in, IMP PMID:14982934; IMP PMID:19208769
- ckr-1 (G-protein coupled receptors family 1 profile domain-containing protein): involved in, IGI with eat-2 PMID:19783783
- clk-1: involved in, IMP PMID:10202142; IGI with daf-2 PMID:14517217; IMP PMID:14517217; IGI with ife-2 PMID:17277769; 5 more
- clk-2 (Telomere length regulation protein clk-2): involved in, IMP PMID:11696330
- cln-3.1: involved in, IGI with cln-3.2, cln-3.3 PMID:16435200; IMP PMID:16435200
- cln-3.2 (Battenin): involved in, IGI with cln-3.1, cln-3.3 PMID:16435200
- cnnm-1: involved in, IGI with cnnm-3 PMID:27564576; IGI with cnnm-3, cnnm-5, cnnm-4, cnnm-2 PMID:27564576; IMP PMID:27564576; IEA
- cnnm-2: involved in, IGI with cnnm-3, cnnm-1, cnnm-5, cnnm-4 PMID:27564576; IEA
- cnnm-3: involved in, IGI with cnnm-1 PMID:27564576; IGI with cnnm-1, cnnm-5, cnnm-4, cnnm-2 PMID:27564576; IMP PMID:27564576; IEA
- cnnm-4: involved in, IGI with cnnm-3, cnnm-1, cnnm-5, cnnm-2 PMID:27564576; IEA
- cnnm-5: involved in, IGI with cnnm-3, cnnm-1, cnnm-4, cnnm-2 PMID:27564576; IEA
- cox-5B: involved in, IMP PMID:21215371; IMP PMID:22560223
- crh-1: involved in, IMP PMID:21331044
- crt-1: involved in, IMP PMID:32905769
- crtc-1: involved in, IMP PMID:21331044
- cst-1: involved in, IMP PMID:16751106
- ctl-2: involved in, IMP PMID:14996832
- cul-1: involved in, IMP (happens during WBls:0000041; happens during response to starvation) PMID:23352664
- cup-4: involved in, IGI with skn-1, nlp-7 PMID:19783783; IGI with clk-1 PMID:19783783; IGI with age-1 PMID:19783783; IMP PMID:19783783
- cyc-1: involved in, IMP PMID:22560223
- daf-1: involved in, IMP PMID:17900898
- daf-11: involved in, IGI with daf-16 PMID:19489741; IMP PMID:19489741; IMP (happens during response to hydrogen peroxide) PMID:24015261
- daf-12: involved in, IGI with glp-1 PMID:27001890
- daf-14: involved in, IMP PMID:17900898
- daf-16: involved in, IGI with daf-2 PMID:11381260; IMP PMID:11381260; IMP PMID:11747821; IMP PMID:11747825; 11 more
- daf-18: involved in, IGI with daf-16 PMID:11381260
- daf-2: involved in, IMP PMID:11381260; IGI with ife-2 PMID:17277769; IMP PMID:17277769; IGI with npp-7, lmn-1 PMID:19167330; 5 more
- daf-3: involved in, IMP PMID:17900898; IEA
- daf-31 (N-alpha-acetyltransferase daf-31): involved in, IGI with daf-2 PMID:25330189
- daf-4: involved in, IMP PMID:17900898
- daf-5: involved in, IMP PMID:17900898
- daf-7: involved in, IMP PMID:17900898
- daf-8: involved in, IMP PMID:17900898
- dao-5: involved in, IGI with daf-2 PMID:11743719
- dcap-1: involved in, IGI with daf-2 PMID:25061667; IGI with dcap-2 PMID:25061667; IMP PMID:25061667
- dcap-2: involved in, IGI with daf-2 PMID:25061667; IGI with dcap-1 PMID:25061667; IMP PMID:25061667
- dct-1: involved in, IMP PMID:16380712
- ddl-1: involved in, IMP PMID:22265419
- ddl-2: involved in, IMP PMID:22265419
- dkf-1: involved in, IGI with hlh-30 PMID:27184844; IMP PMID:27184844
- dkf-2: involved in, IMP PMID:17728253
- dnj-14: involved in, IMP PMID:24947438
- eat-2: involved in, IGI with ife-2 PMID:17277769; IMP PMID:17277769; IMP PMID:19783783; IMP PMID:9789046
- egl-3: involved in, IGI with eat-2 PMID:19783783
- egl-4: involved in, IMP PMID:12571101; IMP PMID:24015261
- eif-2beta: involved in, IMP PMID:17266679
- elo-2: involved in, IMP PMID:18424809
- elt-2: involved in, IMP PMID:24834345
- elt-3 (Transcription factor elt-3): involved in, IMP PMID:18636113; IGI with daf-2 PMID:18662544; IGI with eat-2 PMID:18662544; IGI with daf-2 PMID:23262285; 1 more
- elt-4: involved in, IMP PMID:24834345
- F43C11.7: involved in, IMP PMID:20617181
- fkh-9: involved in, IGI with daf-2 PMID:26675724
- flp-6: involved in, IMP (part of response to heat) PMID:27720609
- fos-1: involved in, IMP (happens during WBls:0000041; happens during response to starvation) PMID:23352664
- frh-1: involved in, IMP PMID:15771615
- fsn-1: involved in, IMP PMID:23665919
- glod-4: involved in, IMP PMID:18221415
- glp-4: involved in, IGI with ife-2 PMID:17277769; IMP PMID:17277769
- gpa-11: involved in, IMP PMID:17187771
- gpa-3: involved in, IGI with daf-16 PMID:19489741; IMP PMID:19489741
- grh-1: involved in, IMP PMID:35013237
- gro-1: involved in, IMP PMID:11560893; IGI with WB:WBGene00000538 PMID:8638122; IGI with daf-16 PMID:8638122
- gst-10: involved in, IMP PMID:16300482
- gst-20: involved in, IGI with daf-2 PMID:26219299
- ham-3: involved in, IMP PMID:24834345
- har-1 (Hemiasterlin resistant protein 1): acts upstream of positive effect, IMP PMID:28585542
- hcf-1: involved in, IGI with age-1 PMID:18828672; IGI with daf-2 PMID:18828672; IMP PMID:18828672
- hda-1: acts upstream of or within, IMP (happens during mitochondrial unfolded protein response) PMID:32934238
- hel-1: involved in, IGI with daf-2 PMID:26195740; IGI with hsf-1 PMID:26195740; IGI with osm-5 PMID:26195740
- hgap-1: involved in, IGI with daf-2 PMID:24389102; IGI with ral-1 PMID:24389102; IMP PMID:24389102
- hif-1: involved in, IMP PMID:19461873; IGI with isp-1 PMID:24107417; IGI with clk-1 PMID:24107417
- him-6: involved in, IMP PMID:16181657
- hlh-15: acts upstream of or within, IMP PMID:26620638
- hlh-25: involved in, IMP PMID:26438299
- hlh-30: involved in, IMP PMID:23925298; IMP PMID:24882217; IGI with glp-1 PMID:27001890
- hpk-1: involved in, IMP PMID:26791749; IMP PMID:29036198
- hpl-2: involved in, IMP PMID:22185090
- hsf-1: involved in, IGI with age-1 PMID:14668486; IGI with daf-2 PMID:14668486; IGI with old-1 PMID:14668486; IMP PMID:14668486
- hsp-1: involved in, IGI with age-1 PMID:14668486; IMP PMID:14668486
- hsp-110: involved in, IGI with age-1 PMID:14668486
- hsp-16.48: involved in, IGI with age-1 PMID:14668486
- hsp-16.49: involved in, IGI with age-1 PMID:14668486
- hsp-70: involved in, IGI with age-1 PMID:14668486
- hsp-90: involved in, IGI with age-1 PMID:14668486
- icl-1: involved in, IGI with daf-2 PMID:12845331
- ife-2: involved in, IMP PMID:17266679; IGI with daf-16 PMID:17277769; IGI with mev-1 PMID:17277769; IGI with clk-1 PMID:17277769; 7 more
- ifta-2: involved in, IMP PMID:16968739
- itr-1: involved in, IMP PMID:32905769
- jnk-1: involved in, IGI with daf-16 PMID:15767565; IMP PMID:15767565
- jun-1: involved in, IGI with fos-1 (happens during WBls:0000041; happens during response to starvation) PMID:23352664; IMP (happens during WBls:0000041; happens during response to starvation) PMID:23352664; IGI with isp-1 PMID:24107417
- kgb-1: involved in, IGI with daf-16 (happens during WBls:0000041; happens during response to starvation) PMID:23352664; IMP (happens during WBls:0000041; happens during response to starvation) PMID:23352664
- klf-1: acts upstream of or within, IMP PMID:31346165
- let-363: involved in, IGI with ife-2 PMID:17277769; IMP PMID:17277769; IGI with daf-15 PMID:18804378; IEA
- lgc-26: involved in, IGI with eat-2 PMID:19783783
- lgg-1: acts upstream of, IMP (happens during response to heat) PMID:28198373 | involved in, IGI with glp-1 PMID:21906946; IGI with lipl-1 PMID:21906946
- lgg-3: involved in, IGI with daf-2 PMID:17204841; IMP PMID:17204841
- lipl-4: involved in, IMP PMID:21906946
- lmd-3: involved in, IMP PMID:24865925
- lmn-1: involved in, IGI with daf-2 PMID:19167330; IMP PMID:19167330
- lury-1: involved in, IMP PMID:28847365
- mdl-1: involved in, IGI with glp-1 PMID:27001890
- mdt-15: involved in, IMP PMID:16651656
- mek-1: involved in, IMP (happens during WBls:0000041; happens during response to starvation) PMID:23352664
- mev-1: involved in, IGI with ife-2 PMID:17277769; IMP PMID:17277769
- mksr-1: involved in, IGI with daf-2, mksr-2 PMID:19208769; IGI with daf-16, mksr-2 PMID:19208769; IGI with mks-1 PMID:19208769; IGI with mksr-2 PMID:19208769
- mksr-2 (B9 domain-containing protein 2): involved in, IGI with daf-2, mksr-1 PMID:19208769; IGI with daf-16, mksr-1 PMID:19208769; IGI with mksr-1 PMID:19208769; IGI with mks-1 PMID:19208769
- mlk-1: involved in, IGI with mlk-1, nsy-1 (happens during WBls:0000041; happens during response to starvation) PMID:23352664; IGI with nsy-1, mlk-1 (happens during WBls:0000041; happens during response to starvation) PMID:23352664; IMP (happens during WBls:0000041; happens during response to starvation) PMID:23352664
- mml-1 (BHLH domain-containing protein;Protein WBSCR14 homolog): involved in, IGI with daf-2 PMID:27001890; IGI with glp-1 PMID:27001890; IGI with isp-1 PMID:27001890
- mnk-1: involved in, IGI with ife-2 PMID:17277769; IMP PMID:17277769
- mtm-3: involved in, IMP PMID:18393358
- mxl-1: involved in, IGI with glp-1 PMID:27001890
- mxl-2: involved in, IGI with daf-2 PMID:27001890; IGI with glp-1 PMID:27001890
- nac-2: involved in, IMP PMID:14678010
- nac-3 (Sodium-dependent high-affinity dicarboxylate transporter 3): involved in, IMP PMID:12480943
- natc-1: involved in, IMP PMID:25330323
- nfi-1: acts upstream of or within, IMP PMID:18651662 | involved in, IMP PMID:16242019
- nhr-27: involved in, IGI with isp-1 PMID:24107417
- nhr-49: involved in, IMP PMID:15719061; IMP PMID:16839188; IGI with isp-1 PMID:24107417
- nhr-80: involved in, IGI with glp-1 PMID:27001890
- nhx-2: involved in, IMP PMID:12939266
- nlp-7: involved in, IGI with clk-1 PMID:19783783; IGI with age-1 PMID:19783783; IMP PMID:19783783
- nphp-1: involved in, IMP PMID:19208769
- nphp-4: involved in, IMP PMID:19208769
- npp-4: involved in, IMP PMID:19167330
- npp-7: involved in, IGI with daf-2 PMID:19167330; IMP PMID:19167330
- npr-22: involved in, IDA PMID:28847365
- nsy-1: involved in, IGI with mlk-1, mlk-1 (happens during WBls:0000041; happens during response to starvation) PMID:23352664; IMP (happens during WBls:0000041; happens during response to starvation) PMID:23352664
- nuo-1: involved in, IMP PMID:11410594
- nuo-2: involved in, IMP PMID:16103914
- oct-1: involved in, IMP PMID:24074059
- old-2: involved in, IMP PMID:9768365
- pah-1: involved in, IMP PMID:18460651
- par-4: involved in, IGI with daf-2 PMID:15574588
- par-5: involved in, IGI with zmp-2 PMID:24957743
- parp-1: involved in, IMP PMID:23870130
- patr-1: involved in, IMP PMID:25061667
- pde-1: involved in, IGI with pde-2, pde-5, pde-3 PMID:24015261
- pde-2: involved in, IGI with pde-1, pde-5, pde-3 PMID:24015261; IEA
- pde-3: involved in, IGI with pde-1, pde-2, pde-5 PMID:24015261
- pde-5: involved in, IGI with pde-1, pde-2, pde-3 PMID:24015261; IEA
- pdr-1: involved in, IMP PMID:16239214
- pept-1: involved in, IGI with daf-2 PMID:15155758; IGI with let-363 PMID:15155758
- pha-4: involved in, IGI with daf-15, let-363 PMID:18804378; IGI with glp-1 PMID:21906946; IGI with lipl-4 PMID:21906946; IGI with glp-1 PMID:27001890
- polg-1: involved in, IMP PMID:19181702
- pptr-1: involved in, IGI with daf-2 PMID:19249087
- pqm-1: involved in, IGI with daf-2 PMID:23911329
- prdx-2: involved in, IMP PMID:19064914; IMP PMID:20649472
- qns-1: involved in, IMP PMID:23870130
- raga-1: involved in, IGI with daf-2 PMID:20523893; IGI with daf-16 PMID:20523893; IGI with skn-1 PMID:20523893; IGI with rsks-1 PMID:20523893; 2 more
- ragc-1: involved in, IMP PMID:22560223
- ral-1: involved in, IGI with hgap-1 PMID:24389102; IMP PMID:24389102
- rbr-2: involved in, IMP PMID:20555324
- rle-1: involved in, IMP PMID:17276341
- rnp-9 (RRM domain-containing protein): involved in, IGI with glp-1 PMID:25061667; IMP PMID:25061667
- rpl-19: involved in, IMP PMID:17266679
- rpl-30: involved in, IMP PMID:17266679
- rpl-4: involved in, IMP PMID:17266679
- rpl-6: involved in, IMP PMID:17266679
- rpl-9: involved in, IMP PMID:17266679
- rpn-6.1: involved in, IDA PMID:22922647
- rps-10: involved in, IMP PMID:17266679
- rps-11: involved in, IMP PMID:17266679
- rps-15: involved in, IMP PMID:17266679
- rps-15A: involved in, IGI with daf-16 PMID:17266679; IMP PMID:17266679
- rps-26: involved in, IMP PMID:17266679
- rps-6: involved in, IMP PMID:17266679
- rsks-1: involved in, IMP PMID:17266679; IGI with raga-1 PMID:20523893; IMP PMID:20523893
- sbp-1: involved in, IMP PMID:16799563
- sca-1: involved in, IMP PMID:16380712
- scl-1: involved in, IGI with daf-2 PMID:12620193
- sea-2: involved in, IMP PMID:21471153
- set-15: involved in, IMP PMID:20555324
- set-2: involved in, IMP PMID:20555324
- set-4: involved in, IMP PMID:20555324
- set-9: involved in, IMP PMID:20555324
- sip-1: involved in, IGI with age-1 PMID:14668486; IEP PMID:25957690
- sir-2.1: involved in, IMP PMID:15254550; IMP PMID:23870130
- skn-1: involved in, IMP PMID:12869585; IMP PMID:18358814; IGI with cup-4 PMID:19783783; IGI with clk-1 PMID:19783783; 6 more
- skpo-1: involved in, IMP PMID:24621828
- sma-4: involved in, IGI with sma-5 PMID:17535251; IMP PMID:17535251; IEA
- sma-5: involved in, IGI with sma-4 PMID:17535251; IMP PMID:17535251
- sma-9: involved in, IMP PMID:25407930
- sti-1: involved in, IMP PMID:19467242
- taf-4: involved in, IGI with isp-1 PMID:24107417; IGI with clk-1 PMID:24107417
- tars-1: involved in, IGI with daf-2, daf-16 PMID:17521386; IGI with eat-2 PMID:17521386; IMP PMID:17521386
- tax-6: involved in, IMP PMID:21331044
- tdp-1 (Tar DNA-binding protein homolog 1): involved in, IGI with daf-2 PMID:22792076; IMP PMID:22792076
- tiar-1: involved in, IGI with glp-1 PMID:25061667; IGI with tiar-2 PMID:25061667; IMP PMID:25061667
- tiar-2: involved in, IGI with glp-1 PMID:25061667; IGI with tiar-1 PMID:25061667; IMP PMID:25061667
- tmem-135: acts upstream of or within, IDA PMID:21151927
- tpi-1: involved in, IMP PMID:18154684
- trx-1: involved in, IMP PMID:16387300
- ubc-18: involved in, IMP PMID:19553937
- ulp-4: acts upstream of or within, IMP (happens during mitochondrial unfolded protein response) PMID:30642431
- umps-1 (Orotidine 5'-phosphate decarboxylase): involved in, IMP PMID:24262006
- unc-51: involved in, IGI with glp-1 PMID:21906946
- vhp-1: involved in, IMP PMID:22554143
- vps-34 (Phosphatidylinositol 3-kinase catalytic subunit type 3): involved in, IGI with glp-1 PMID:21906946; IGI with mes-1 PMID:21906946; IGI with vps-34 PMID:21906946
- wdr-23: involved in, IMP PMID:17411345; IMP PMID:19273594
- wdr-5.1: involved in, IMP PMID:20555324
- wrn-1 (ATP-dependent helicase wrn-1): involved in, IMP PMID:15115755
- wwp-1: acts upstream of or within, IMP PMID:20209166 | involved in, IMP PMID:19553937
- xbp-1: involved in, IMP PMID:23791175
- xpa-1: involved in, IMP PMID:18053776
- xrn-1: involved in, IMP PMID:25061667
- zmp-2: involved in, IGI with par-5 PMID:24957743; IMP PMID:24957743

Shown not to apply (7):
- ife-5 (Eukaryotic translation initiation factor 4E-5): involved in, IMP PMID:17277769
- ife-1 (Eukaryotic translation initiation factor 4E-1;eIF-4F 25 kDa subunit): involved in, IMP PMID:17277769
- rsks-1 : involved in, IMP PMID:17277769
- elt-3 : involved in, IGI with daf-2 PMID:22001047
- ife-4 (Eukaryotic translation initiation factor 4E-4): involved in, IMP PMID:17277769
- ife-3 (Eukaryotic translation initiation factor 4E-3): involved in, IMP PMID:17277769
- rskn-1 (Putative ribosomal protein S6 kinase alpha-1;Ribosomal protein S6 kinase): involved in, IMP PMID:17277769

GO term: determination of adult lifespan
The pathways that regulate the duration of the adult phase of the life-cycle of an animal.
Identifier: GO:0008340
Parent terms: is a multicellular organismal process
